Set: Vohwinkel syndrome
Species: Homo sapiens
Database: Enrichr library Rare Diseases GeneRIF ARCHS4 Predictions
Set type: genes associated with a disease
Resource: https://www.ncbi.nlm.nih.gov/gene/about-generif

Genes (200):
MICALL1 RNF39 CLDN1 DSC3 LCE3D KCTD11 SPRR2E HR SFN GPR87 LCE1B KRT75 CAPNS2 KRT79 POF1B LAMC2 LY6G6C LCE1F GJB5 SERPINB13 BPIFC ANXA8L1 KRT77 KRT10 SCEL
KRT6C IFFO2 KRT14 KRT5 LCE2B KRT16 AWAT2 SERPINB4 WFDC5 CALML3 IL20RB DSC1 SDC1 KRTDAP TMBIM1 ALDH3B2 ZNF750 CST6 KRT6A SACK1B AQP3 GRHL3 PROM2 SPRR2G S100A16
LY6D FOXN1 PPL S100A7A NDRG1 SH3RF2 KRT2 DMKN DUOXA1 KPRP SACK1H PLA2G4E CDH3 C1orf116 LCE2A GJB3 DSG3 FERMT1 IL37 BNC1 SLC10A6 KRT1 SERPINB5 KPLCE ITGB4
LAMB3 LORICRIN IGFL1 ITGB6 LCE1C WFDC12 DSG1 TINAGL1 A2ML1 KRT6B CASP14 LAMA3 PKP3 SERPINB12 PTHLH LAD1 TGM1 PRSS22 CDSN KLK5 TP63 EPS8L1 GJB2 SPINK5 DUSP7
CAPN1 SACK1G KCNK7 SPRR1A CWH43 PI3 COL17A1 RHOD LYPD3 FLG SPRR1B TGFA SACK1C FGFBP1 PLA2G4F SOX15 CRYBG2 S100A14 ALOXE3 LCE1E KRT16P3 IVL DEFB4A JAG2 AHNAK2
PPP1R13L LCE5A CALML5 CLCA2 ALS2CL IL36RN ITGA6 CTC-518B2.8 DCD SPRR2D RP1-20N18.10 IL36G EHF TRIM29 DSC2 LGALS7B ANXA8 SLURP1 PERP LCE2D EPHA2 RARG EVPL CSTA RAB25
MPZL2 CBLC ALOX12B KRT17 KLF5 SBSN PLCH2 TNS4 PGLYRP4 CNOT12 SPRR4 LCE2C KLK10 SEMA3F IRF6 NCCRP1 JUP PSAPL1 TACSTD2 LCE1A PKP1 PGLYRP3 F3 PNLIPRP3 DSP
LCE6A SERPINB7 GJB6 LGALS7 NECTIN1 SULT2B1 FAT2 ADGRF4 GJB4 SPRR2B PLA2G2F KLK8 CNFN SERPINA12 FLG2 ABCA12 KRT15 HAS3 CERS3 S100A7 SERINC2 ASPRV1 SPRR2A KLK7 CLTB
